ZFAT (zinc finger and AT-hook domain containing)
Homo sapiens, ChEA3 tissue library, ovary

Content: genes co-expressed with the factor in samples of this tissue

Co-expressed genes (300):
FTOP1 ST13P2 LRRFIP1P1 TNPO1P1 ADAMTS7P4 RP11-697H10.1 BOLL ACOD1 RP11-10A2.1 RP3-370M22.8 CPHL1P MRPL57P8 AC009967.3 FGGY MAPK6P2 SETP6 RPS4XP8 RP11-618I10.4 OR2T11 RPL32P35 RPL17P17 CFL1P5 SIGLEC30P TAAR3P HLFP1
RP11-38O14.5 ARL6IP1P2 RP11-790I12.6 FRG2LP AC019178.2 IL3 UGT1A12P RP11-618N24.1 CIROZ RPTN GRHL3 RP11-472I20.6 IFIT6P RP11-571M6.15 AC018463.4 AC016582.2 G6PC2 ADAM3A AC013429.5 RP11-35N6.6 TUBB8P6 RP5-1000K24.2 RP11-545G3.2 RP11-488C13.1 RP11-151H2.3
SMYD1 RP11-680L20.1 RBM22P13 FCN3 RP11-476C8.2 MTND5P2 USP17L10 BIVM-ERCC5 ZNF596 CECR2 TBC1D13 RP5-1063M23.3 FAM90A11 METTL15P1 EIF5AP4 GPR52 ZNF583 RPL7P35 OR6J1 RP11-325E5.4 KRT18P15 CTA-246H3.8 SLC41A2 RP11-346C16.1 GJB7
CTC-359D24.3 RP11-404G16.2 PLD5 PRR18 PLA2G4B YWHAQP5 TEX29 RP11-429A20.2 AKAP7 TBCK PKD1L2 LRRC63 CLVS1 NHP2P1 HMGN1P14 MT1B KRT18P9 AC004953.1 CH17-53B9.2 PHB1P2 FAM227B C3orf22 APOC4 TUBE1 ILDR2
GOT2 FYTTD1P1 SLC35D4 SERBP1P1 SAR1AP1 UBXN8 PHB1P7 RPSAP21 U47924.6 AC005477.1 UBE2D3P1 OPA3 ATE1OSP IVL CARD14 GLT1D1 FOXI2 COX20 TPT1P5 RP11-1221G12.2 GRM8 FAM20A LRRC46 DNAJC30 MTND4P16
RP11-324H7.1 ENOSF1 FLJ42102 GPR37 AGGF1P1 ERICH5 CAPN3 VSIG1 MAPK6P4 NEUROD6 RP11-10O17.1 SKP1P1 RP11-345P4.6 LDHAL6A TUBG2 GOT2P3 ANKRD7 RPL5P5 PNPLA8 TMEM161B GSC RP11-110J1.2 GOT2P2 NEK2P4 GS1-21A4.2
RP11-114M5.1 MYL6BP1 LAG3 SLCO1B7 AC073551.1 HSCB MINAR2 SPINK9 SIRT5 CEP19 DNAAF4 TEX101 CTD-2104P17.1 AC062016.3 PALMD MTATP8P1 CSRNP3 TSC1 DUSP7 NEIL1 NCAPGP1 DCAF8L1 DMGDH SRARP RP5-928E24.4
RP11-308D16.2 TMEM220 NME2P1 DRD1 HLA-DRB7 SULT1B1 DHX37 KRT18P36 AMDHD1 ENOX1 ITIH2 CD48 CKMT2 DIPK2B BOLA2P2 RPL7AP34 TRGC1 KLHL7 CTD-2623N2.3 ORC4 DHX30 RP1-164F3.8 ABCG5 NAT2 ZNF324B
NFX1 MIXL1 CCND2P1 PA2G4P1 TRBV12-4 SLC17A2 AC010287.1 SETMAR MTCO3P13 VPS26B MS4A6A PHACTR2P1 PACRGL CACNA2D4 VEZF1P1 XXBAC-BPG116M5.17 THEM4 FAM174B COX6B1P4 GOLGA6L5P RPSAP48 PRR34 AL358113.1 GLULP3 MTND4P26
RP11-480I12.9 FBP1 GEMIN2 ZNF646 MAPKAPK5 MS4A4E PCLO C1GALT1 PSG3 SLC60A2P1 STAT4 AC073055.2 UROC1 ADM2 SAA4 MTFR2 RP11-318A15.7 COX6B1P3 OTOR TTBK1 ZNF112 FAM47E-STBD1 RAB6D NADK2 NABP1
AC002069.5 RNF223 HSD17B13 ZNF814 AC004386.4 TXNDC15 RBPJL GALR1 ERCC4 FCRL5 AC006386.1 AC012005.1 PCYOX1L RP11-315D16.2 AKR1C4 CYP2A7 LDHAP5 RP11-617J18.1 RP11-532F6.2 RP1-152L7.5 GADD45G CFL1P3 MSX1 TMEM130 NME7
CSPG4P12 GRAMD4P8 RP11-58E21.1 FETUB CMTR1 RPL21P122 SCGB2B2 ZNF552 TMEM52B RP11-1094M14.7 GATD1 SLC28A3 DLGAP2 AL023875.1 OXNAD1 SLC26A8 AKAP1 RP11-616K22.1 RP1-292B18.1 NOS1AP TMEM182 NIFKP4 TMEM266 EIF2S2P2 HOXB13
